# MP_DECREASED_TRIGLYCERIDE_LIPASE_ACTIVITY

Organism: Mus musculus
Source: MSigDB 2026.2.Mm, Mammalian Phenotype Ontology

reduced ability to catalyze the reaction: triacylglycerol + H2O = diacylglycerol + a fatty acid anion

Members (6):
- Cebpb (CCAAT/enhancer binding protein beta)
- Lpin1 (lipin 1)
- Galnt2 (polypeptide N-acetylgalactosaminyltransferase 2)
- Lmf1 (lipase maturation factor 1)
- Abhd12 (abhydrolase domain containing 12)
- Abhd5 (abhydrolase domain containing 5)

Exact source: MP:0011582
